GO term: asymmetric synapse
Species: Macaca mulatta
Database: Gene Ontology annotations
Description: A type of synapse occurring between an axon and a dendritic spine or dendritic shaft. Asymmetric synapses, the most abundant synapse type in the central nervous system, involve axons that contain predominantly spherical vesicles and contain a thickened postsynaptic density. Most or all synapses of this type are excitatory.
Identifier: GO:0032279
Synonyms: Gray's type I synapse
Parent terms: is a neuron to neuron synapse
Child terms with annotated genes: postsynaptic density (254); mossy fiber rosette (1); asymmetric, glutamatergic, excitatory synapse (10)
Aspect: cellular component
Evidence codes: IEA electronic annotation

Genes annotated directly (2):
- MECP2 (methyl-CpG binding protein 2): is active in, IEA
- GSG1L (GSG1 like): located in, IEA

Further genes annotated to more specific terms (260):
IQSEC2, RGS14, NOTCH1, SRCIN1, SRGAP2, HOMER2, ANP32E, ABR, LRRTM3, CHRNA7, LIN7B, GRIK4, NETO1, GRN, DGKI, RTN3, NLGN4X, GRID2, SHISA8, DLG3, OPCML, RPL38, NDST1, SEMA4C, PRICKLE1,
LRFN1, NECTIN3, CLSTN3, DISC1, VANGL2, MAP3K7, PLXNA4, PIP5K1C, SORCS3, FABP5, GRIA4, BSN, GRIA2, SORT1, GRM1, SYNDIG1, USP8, RHEB, ABLIM1, CAMK1, SEMA4F, ABHD17B, NEFH, MPP2, NTRK2,
ADD3, PPP1R9B, SYNGAP1, CAP2, GRIN2A, ATP1A1, NPTN, FYN, GRIN3A, PRKCG, FAM81A, RTN2, RPS3, A0A1D5QGH4, RPL7, PRKN, CRTAC1, DTNBP1, KLHL17, LRRC4C, SHISA6, LIN7A, DROSHA, DLG5, CRHR1,
CASP3, EIF3A, PICK1, MPDZ, PLCB4, CACNA1C, ARHGEF9, FBXO45, CACNG3, ADCY8, USP50, LRRC4B, PCLO, ARHGAP33, ELFN2, LRRC4, CAMK2D, MAPK8IP2, PKP4, MIB1, ALS2, NCS1, GRIK3, BMPR2, DLG2,
SHANK1, RPL14, SYT11, PLEKHA5, CLSTN1, LRFN4, SORCS2, PALM, GRM5, RTN1, IQSEC1, SHISA9, DMTN, ROS1, CLSTN2, SEMA4B, GPHN, FGF22, KALRN, CAMK2B, GPR158, BCR, SHANK3, DBNL, DNM2,
INSYN1, GAP43, GRIN2C, ADD2, GRIK2, DLGAP2, RELN, GRID2IP, SIGMAR1, PPP1R9A, PAK2, CABP1, SYN3, CNKSR2, UBE3B, ADGRA1, COMT, DGCR8, ADGRB1, NEURL1, UBE2D4, PSD, EEF2K, KCNT1, ADD1,
PTEN, DNAJC6, INSYN2A, MAP1B, GRIN1, CTNND2, IQSEC3, ATP2B2, PLXNC1, RPS27, CAMK2N1, ARHGAP44, CACNG5, SPTBN1, CPEB1, RPS13, SHANK2, DAGLA, IGSF9B, CSMD2, AKAP5, EGLN1, GRM3, RTN4, ASIC1,
LRFN2, TSC2, GPER1, DNM3, GOPC, LIN7C, LRRC7, MAPKAPK3, ATP7A, MAGI2, CALN1, SLC8A2, SLITRK3, NGFR, DVL1, ANKS1B, ABHD17A, EIF3E, ARHGAP32, PTPRO, RGS9, KCNAB2, TRAPPC4, CAPZB, GRIA3,
SHISA7, PRR7, ITPR1, ADAM22, NETO2, CACNG8, GRID1, EPS8, PAK6, ADAM10, CACNG4, DLG1, SYN1, MGLL, GRIK5, SAMD14, RPS14, LRFN5, PRRT1, GRIN2D, SLC8A3, PTPRS, C1QL2, HOMER1, DLG4,
MYO6, PLPPR4, NTM, PTK2B, ERBB4, KPNA1, TMEM108, DPYSL2, MAP1A, CAMK2G, LINGO3, CTNNB1, CACNG7, RNF112, CAMK2A, LRP4, INPP4A, ADCY1, NOS1, GSK3B, ARHGEF2, MAP2, HOMER3, SH2D5, NEGR1,
CACNG2, GRIN3B, IGSF21, SYN2, GRIK1, TANC1, GPR50, C1QL1, GRIN2B, RGS7BP
